Organism: Mus musculus
Source: MSigDB 2026.2.Mm, Mammalian Phenotype Ontology

Members (34):
Ahr, Akt2, Aqp4, Ccs, Cftr, Clpp, Cpeb3, Csf1, Esr2, Fancl, Fmr1, Gas2, Ghr, Gnrhr, Grem2, Herc2, Hfm1, Hsd17b1, Il33, Lepr, Mark2, Mlh1, Nos1, Nos3, Nr2c2,
Oas1d, Prkaa1, Ptger2, Six6, Sod1, Thumpd1, Tnfaip3, Ubb, Zc3hc1

Gene set: MP_DECREASED_CORPORA_LUTEA_NUMBER
fewer than normal numbers of yellow endocrine body formed in the ovary after follicle rupture in a given oestrous cycle
Exact source: MP:0002680
